Organism: Bos taurus
Source: Gene Ontology annotations
Aspect: molecular function
Evidence codes: IEA electronic annotation

Genes annotated directly: enables, IEA (4):
AR, GTF2A1, GTF2A2, GTF2F1

Further genes annotated to more specific terms (10):
ESR1, RUVBL1, ERCC1, ERCC4, CTDP1, FOXF2, RUVBL2, TAF7, GTF2E2, NOP58

GO term: RNA polymerase II general transcription initiation factor binding
Binding to a basal RNA polymerase II transcription factor, any of the factors involved in formation of the preinitiation complex (PIC) by RNA polymerase II and defined as a basal or general transcription factor.
Identifier: GO:0001091
Synonyms: RNA polymerase II basal transcription factor binding
Parent terms: is a RNA polymerase II complex binding; is a general transcription initiation factor binding
Child terms with annotated genes: TFIIB-class transcription factor binding (2); TFIID-class transcription factor complex binding (5); TFIIF-class transcription factor complex binding (2); TFIIH-class transcription factor complex binding (2)
